Organism: Drosophila melanogaster
Source: FlyEnrichr library Anatomy GeneRIF
Set type: genes linked to the term through PubMed papers that mention both

Genes (9):
amx, bsk, D, dpp, Egfr, PDZ-GEF, Rap1, scaf, SoxN

Gene set: lateral ectoderm
